# p37

Organism: Homo sapiens
Source: Harmonizome dataset GeneRIF Biological Term Annotations
Set type: biological term
Association: gene-biological term associations from literature-supported statements describing functions of genes
Measurement: association by literature curation

Genes (7):
- IGF2R (insulin like growth factor 2 receptor)
- KDM1A (lysine demethylase 1A)
- PLIN3 (perilipin 3)
- RAB9A (RAB9A, member RAS oncogene family)
- RAD17 (RAD17 checkpoint clamp loader component)
- RCOR1 (REST corepressor 1)
- UBXN2B (UBX domain protein 2B)
